Organism: Bos taurus
Source: Gene Ontology annotations
Aspect: biological process
Evidence codes: IEA electronic annotation

Genes annotated directly (3):
- MCRS1 (microspherule protein 1): involved in, IEA
- NMD3 (NMD3 ribosome export adaptor): involved in, IEA
- TERT (telomerase reverse transcriptase): involved in, IEA

GO term: positive regulation of protein localization to nucleolus
Any process that activates or increases the frequency, rate or extent of protein localization to nucleolus.
Identifier: GO:1904751
Synonyms: positive regulation of protein localisation in nucleolus; positive regulation of protein localisation to nucleolus; positive regulation of protein localization in nucleolus; up regulation of protein localisation in nucleolus; up regulation of protein localisation to nucleolus; up regulation of protein localization in nucleolus
Parent terms: is a positive regulation of protein localization to nucleus; is a regulation of protein localization to nucleolus
Regulates: positively regulates protein localization to nucleolus
